Organism: Bos taurus
Source: Gene Ontology annotations
Aspect: biological process
Evidence codes: IBA biological aspect of ancestor; IEA electronic annotation; ISS sequence or structural similarity

Genes annotated directly (10):
- POLR2E: involved in, IEA; ISS; IBA
- POLR2K: involved in, ISS; IEA
- POLR2J: involved in, IEA; ISS; IBA
- ELL3: involved in, ISS; IEA
- ERCC2 (ERCC excision repair 2, TFIIH core complex helicase subunit): involved in, ISS; IBA
- TAF13 (TATA-box binding protein associated factor 13): involved in, IEA; IBA
- ERCC3 (ERCC excision repair 3, TFIIH core complex helicase subunit): involved in, ISS; IEA
- POLR2F: involved in, ISS; IBA
- POLR2C: involved in, ISS; IBA; IEA
- POLR2L: involved in, ISS; IBA; IEA

Genes annotated directly: involved in, IBA (4):
A0A3Q1LYQ0, GTF2H5, A0A3Q1LVV9, DRAP1

Genes annotated directly: involved in, IEA (40):
NFKBIZ, GCM1, LOC511494, GCM2, GTF2H1, GTF2I, MED4, RPAP1, TAF7, NFIL3, PRDM4, POLR2A, TAF4, GTF2A1, ELOA, DDX21, GTF2E2, SUPT3H, G3X796, F1MKV5, BRF2, SNAPC5, MED16, LDB1, EDN1,
TBPL1, POLR2H, TAF1, G3N1X6, NKX2-8, GTF2H4, CDK12, ARRB2, GTF2A2, ZNF768, SNAPC2, TAF4B, POLR2B, TAF3, GTF2IRD1

Genes annotated directly: involved in, IEA; ISS (4):
- GTF2F2
- CDK9 (cyclin dependent kinase 9)
- POLR2I
- POLR2G

Genes annotated directly: involved in, ISS (5):
GTF2B GTF2H2 GTF2H3 RBMXL2 TBP

Further genes annotated to more specific terms (137):
GLYR1 TAF7L INTS15 INTS3 E1BAB2 PHF2 KDM5A TCEA2 EPOP SSU72 RPRD1A PPP1CA TET1 ENY2 SMARCA4 TCEANC2 INTS7 PPP2CA BRD3 TAF12 SNAPC3 APOBEC1 INTS9 EP300 PCF11
AICDA SMARCB1 INTS11 SUPT16H ZC3H8 PCID2 TET2 RXRA ASF1B NCBP2 INTS4 ELL SMARCD1 RBBP5 ELOF1 TAF5 INTS14 TAF11 LOC132343864 E1BJ20 TRMT112 ATF4 RBM14 PRMT3 RAD54L2
LOC100300042 ZBTB1 CTCFL HLTF NELFB CTR9 ATF2 TAF9 TCEA1 NCBP1 APEX1 PAF1 GTF2E1 MNAT1 ICE2 SSRP1 USP21 KAT7 LOC112442960 OGG1 TOX4 TAF6L INTS6 GTF2F1 SETD2
SUPT5H TAF8 S100A10 G3MXN8 CDC73 NOC2L BRD2 MED1 TAF6 TCEA3 LOC112445119 INTS13 RPRD1B ELOB CCNH INTS12 SPHK2 ICE1 KAT8 NR1H3 XRN2 SNAPC4 VPS72 LEO1 WDR5
SUPT4H1 ELL2 ZNHIT1 ESR1 DPY30 LOC112445820 KMT2A NELFA APOBEC2 USP15 SKIC8 ATAD2B GTF2A1L POLR2M ATAD2 EAF2 ELOC FAM47E FOXE3 NCOA1 MEN1 ASF1A WBP2 ARID5B EAF1
SUPT6H TAF2 POLR2D SUB1 MYOCD MAZ BRD7 MACROH2A1 NELFCD INTS1 ARMC5 ASH2L

GO term: transcription by RNA polymerase II
The synthesis of RNA from a DNA template by RNA polymerase II (RNAP II), originating at an RNA polymerase II promoter. Includes transcription of messenger RNA (mRNA) and certain small nuclear RNAs (snRNAs).
Identifier: GO:0006366
Synonyms: transcription from Pol II promoter; transcription from RNA polymerase II promoter
Parent terms: is a DNA-templated transcription
Child terms with annotated genes: RNA polymerase II promoter clearance (5); transcription initiation at RNA polymerase II promoter (98); transcription elongation by RNA polymerase II (51); termination of RNA polymerase II transcription (7); mRNA transcription by RNA polymerase II (21); snRNA transcription by RNA polymerase II (10); transcription pausing by RNA polymerase II (4)
